CLODRONIC ACID
Homo sapiens, Probes & Drugs

Targets (7):
- KDM4E (lysine demethylase 4E): biochemical pActivity 4.7
- KMT2A (lysine methyltransferase 2A): biochemical pActivity 4.45
- NFO: biochemical pActivity 4.9
- SLC17A9 (solute carrier family 17 member 9): inhibitor; biochemical pActivity 7.81
- SLC25A4 (solute carrier family 25 member 4): inhibitor
- SLC25A5 (solute carrier family 25 member 5): inhibitor
- SLC25A6 (solute carrier family 25 member 6): inhibitor
